Organism: Homo sapiens
Source: ChEA3 tissue library, other lower GI
Content: genes co-expressed with the factor in samples of this tissue

Co-expressed genes (300):
ZNF41, FBXW11, ZMYM4, ZBTB39, ZKSCAN2, EIF4G2, ZNF623, MTRR, KLHL11, AHCTF1, POGK, ATP10D, RFX7, SEC24B, ATE1, TMX2P1, EFCAB14, ZFYVE9, CDC23, RNF38, SEC23IP, ZSCAN20, RALGAPB, ATMIN, ZNF211,
ZNF304, MEX3C, ICE1, TRAPPC11, SPTLC1, ZNF614, ZFX, ZSCAN26, HDX, ZNF699, ZNF398, LATS1, SENP1, EPC2, MAP3K7, RYK, BICRAL, EPB41L5, CHM, NUP133, WDR47, RAB11FIP2, GSK3B, CAMSAP2, MED23,
CTD-2010I16.1, MFAP3, LL22NC03-80A10.6, OPA1, ZNF12, CUL3, ZFP28, ITFG1, CEP170, RBBP9, RIC1, ZNF28, UTP25, ZNF256, ZKSCAN8, SEPTIN2, RBM12, RMP64, RPRD1A, RASA1, SNX7, ZNF17, WASHC5, ZNF571, ZNF134,
TRMT5, TASOR2, USP31, LRP6, CDC42BPA, RCOR1, RELCH, CCDC6, AGGF1, TAB2, ATF2, OSBPL9, WWC2, GPATCH2L, GRPEL2, PGM3, PDS5A, QSER1, TOPBP1, ZNF45, PLEKHA8, RLIM, UBXN2B, PRKCI, CSDE1,
TADA1, C5orf22, DYRK1A, RAB22A, CEP120, ZNF286A, ZNF140, CSNK2A1, MED13, FOXJ3, EIF4B, ZNF462, COG6, UHRF2, HBS1L, UBE4A, EPHA6, MTMR2, FAM220A, FER, BTBD1, AKT3, STX6, GTF3C3, RANBP9,
FRS2, ATG2B, ZNF518B, BRAF, URI1, HNRNPLL, POLR1B, NKIRAS1, ZNF776, RC3H2, ARNT, ZNF75D, ZNF322, NIN, XPO4, RBM12B, ZFP62, CLOCK, ZNF484, TRIM44, CDK14, BBS9, POLR2B, GPAM, ANKIB1,
SOS2, MSH6, POLR2M, UBE3A, CYP2U1, FAM149B1, DDX47, BMPR2, ANKRD20A19P, TNKS2, WDR7, STRN, GSPT1, RP11-111K18.1, OCRL, STXBP4, KPNA4, ZZZ3, ARHGAP42, KLHL9, RABEP1, ZNF845, AFF4, SMG8, ASXL2,
CUL2, WDR26, DIP2B, KLF12, NCBP1, PRMT3, ZNF229, GEMIN5, SCAF8, STAG1, GOLGA5, ATP6V1C1, SMAD4, DCLRE1A, CDC27, RPS6KC1, PTPN21, TMED8, ATP7A, UBR3, TRIM37, AP5M1, ZNF594, NRAS, EIF2AK3,
ZNF627, MCFD2, ZNF112, FBXO30, TNKS, WDR36, GTF3C4, KLHL15, WDR41, MAML2, MAP4K5, CANX, EFR3A, TAOK1, RAPGEF2, EXD2, NCKAP1, SOS1, ZNF227, UBTD2, IARS1, ZDBF2, CACNA2D1, POT1, ARID2,
HECTD1, ZNF780A, MCMBP, SLC35A5, BTRC, SP3, SLC30A6, CREB1, FBXL4, ZBTB5, RLF, MTCYBP14, TANC2, LNPK, EHBP1, HACE1, USO1, TENT2, PTPN13, LIN54, PLRG1, AMER1, PIK3R4, VPS54, RAB3GAP2,
DICER1, NAB1, CCSAP, SLC71A1, TBCE, RAB6A, PFN1P2, FHIP2A, NCOA3, TMEM184C, MIA3, BLTP3B, TTBK2, EXOC6B, ZNF420, MIB1, MKLN1, FBXO38, ZBTB11, ZXDB, SMARCA5, ZNF146, GOLM2, IDE, MOB1A,
ATAD1, ADNP, IPO8, ADO, ZC3H11A, CH17-64J14.4, BPNT2, ZBTB1, MLLT10, DARS2, MANEA, KIDINS220, COG3, RAP1GDS1, SCYL2, ZNF235, ADAM17, CTD-2331H12.8, NEMP2, ZNF30, ZSCAN29, PAXBP1, NMD3, CNTF, ZNF184

Transcription factor: ZNF416 (zinc finger protein 416)
